# abnormality of eye movement

Organism: Homo sapiens
Source: Harmonizome dataset HPO Gene-Disease Associations
Set type: phenotype
Association: gene-phenotype associations by mapping disease genes to disease phenotypes
Measurement: association by data aggregation

An abnormality in voluntary or involuntary eye movements or their control. (Human Phenotype Ontology, HP_0000496)

Genes (845):
IDH3B, LAMB2, FANCM, SATB2, NDUFAF2, AP4M1, VLDLR, ATP2B3, MTPAP, AIPL1, PRKAR1A, RPE65, TUB, B3GALNT2, GDF5, NDUFAF6, GLRB, SALL4, KIF21A, EFNB1, ROM1, RAF1, SCN8A, FLRT3, HMX1,
PIGN, ERCC1, MPST, CEP41, PLEC, EYS, OCLN, NFIX, PRCD, RAPSN, PEX6, GALC, DNAJC6, ZEB2, LIG4, AHI1, SUCLA2, NDUFAF5, TWIST2, SLC4A11, CRYGD, COG8, NSMF, CRYBA4, DCN,
TULP1, PDHX, SEMA4A, CYB5R3, RRM2B, COLEC11, DPM2, MTM1, PRPF6, LZTFL1, HERC2, ADSL, IMPG2, MT-ND5, MED12, COX10, PMM2, NEU1, PEX10, BRCA2, TMEM231, MMACHC, PAX2, ALG2, NR2E3,
SNIP1, TCTN3, AP3B1, ADGRG1, PDZD7, SHOC2, ALG3, VHL, ZC4H2, AGK, CRYBB2, OCA2, GFPT1, CHRND, ALDH7A1, NRXN1, CEP164, TTPA, CRYGC, FANCB, TGFBI, PTPN22, PMP22, MT-TH, SURF1,
GTF2IRD1, ELN, POLR3A, GNAT2, WDR81, CSPP1, NDUFA12, TRAPPC11, PRDM16, CC2D2A, MAPT, TCF12, HPS3, DNM2, ZNF513, NDUFS7, TPM3, PRKCG, SIL1, FOXRED1, BEST1, MFRP, HARS2, ALS2, USH2A,
SLC16A2, CEP83, RAI1, ASPA, HRAS, ALG6, NALCN, NHS, ARX, TGFBR2, LBR, B3GLCT, PTPN11, SIX3, HMGB3, MYH3, ANOS1, SLC35A2, ABHD5, EOGT, CEP290, PROKR2, NRAS, EVC2, IMPDH1,
SLC6A8, L2HGDH, DCX, GBA2, MTRR, TGFBR1, PROK2, BCS1L, MAGEL2, LRPPRC, LAMA1, GJC2, MT-TK, UBE3B, PRICKLE2, SLC12A6, CHRNG, ATOH7, ARID1A, BBS4, BBIP1, COG4, PQBP1, PEX26, NUBPL,
CFAP418, NSUN2, TFAP2B, PABPN1, COL11A2, ATR, SRCAP, FANCE, TCTN2, ELOVL5, PAX6, NOP56, LIPH, UGT1A1, HHAT, MPZ, ATXN3, EXOSC3, SMAD4, FANCI, NDUFS3, RBM8A, PEX1, ESCO2, ACADSB,
TNFRSF11A, CHRNA1, GUCY2D, NDN, IFT122, SOX10, HLA-DQB1, SLC33A1, PRRT2, COL11A1, MOG, POLG, MYO5A, CRX, MARS2, PRPF8, WDR35, NAA10, MT-TS1, FOXC1, EVC, TCOF1, TSEN54, RP9, SEMA3A,
ADAT3, PTEN, PEX19, FGF3, ZNF365, KANSL1, CACNA1A, TRIM32, MT-TE, HS6ST1, MT-ND6, CA4, EMX2, FANCD2, TCTN1, ATP1A2, DHDDS, SIX6, SETBP1, LARS2, HSPG2, ORC1, KCNJ13, SHANK3, PIGT,
EGR2, GMPPB, RNASET2, MPV17, IFT27, SH3TC2, MTRFR, FXN, PEX7, BCAP31, INPP5E, GJB6, SLC19A2, TAF2, BIN1, PDE6B, NEK2, PALB2, ACO2, NPHP1, CDH3, HTT, ALG13, C9orf72, TBX2,
SPATA7, TMCO1, MUSK, NDUFA10, AMMECR1, COQ2, MTR, CLPP, HOXB1, CHN1, GMPPA, NOTCH1, FKRP, NSD2, DARS2, MOCS1, UROC1, CHMP1A, TMEM126A, DGUOK, GDF3, MT-CO1, SLC19A3, BCOR, NUP62,
PTCH1, DARS1, ATRX, PRPS1, LARGE1, MT-TW, COL18A1, ZDHHC9, SLC38A8, PDYN, ABHD12, BMP4, TNFSF4, TFAP2A, DCTN1, FA2H, SUFU, ABCA4, ERMARD, FGF8, CNNM4, SCN1A, NRL, TTR, SEMA3E,
SLC17A5, VPS13B, NDUFA9, CNGA3, PSAP, NDUFA2, FANCG, SLC7A14, LEMD3, PHF6, RAD51C, CABP4, SOX11, ARL6, IFIH1, TUBGCP6, MT-TL1, MT-ND1, TYRP1, MTFMT, RECQL4, ALDH18A1, CDKL5, PDE6D, SACS,
ADAR, CAMTA1, MGME1, MT-CO2, ATXN1, COMT, ERF, SOX2, ATP5F1A, LRIT3, MKKS, RHO, DPM1, RAB18, SOX3, BUB1B, NBAS, BBS9, PHYH, TRPV4, GP1BB, MECP2, DOK7, SLC24A5, SLC9A6,
NDUFAF4, SPAST, RGR, BAZ1B, SPEG, PEX3, SETX, B3GAT3, RYR1, POLG2, UBA1, PDP1, AFG3L2, KMT2A, BBS1, RMRP, APTX, KRT5, FAM161A, HOXA13, HDAC8, PEX2, CYFIP1, MEF2C, RPGRIP1,
ADGRV1, NME1, CYP1B1, NSDHL, FKTN, DHODH, RPS19, SH2B1, TUBB4A, NOG, BDNF, EBP, PRNP, RAD21, PTCH2, PNPLA6, PHGDH, MMADHC, CLDN19, KCND3, ERLIN2, CLP1, SNRPN, WDR19, CACNA1F,
VPS13A, YAP1, CPLANE1, MAK, LETM1, AKT1, BEAN1, PRPH2, GCH1, SPRY4, TRPM1, SIM1, HLA-DRB1, NDUFS6, SLC52A2, SHH, CTSH, TMEM237, CREBBP, KAT6B, HCRT, TBX4, SOBP, MKS1, MCOLN1,
DHCR24, MAP2K1, GJB1, LPAR6, TYR, MT-ND4, ATXN8, SLC45A2, FBXO7, DDHD2, FIG4, PDGFRB, ZFP90, OPHN1, FANCL, MYO7A, CRYBB1, KISS1R, SLC29A3, SNX10, MT-TS2, CRB1, NEXMIF, GJA1, TBL2,
NELFA, CRKL, FSCN2, MAP2K2, HSD17B10, CHAT, MID2, BBS7, TTI2, DPP6, ABCB7, PITX2, MERTK, HOXA1, MAF, UFD1, COLQ, SYT14, IQCB1, GJA8, TTBK2, POLR3B, FGFR3, CLRN1, RP2,
KRT74, TUBB3, ZNF592, LRP4, FMR1, EPHX1, ITPR1, PHOX2B, WDR45, GPR143, IKBKG, FANCC, SERPINI1, SCO2, TREX1, HSPD1, TCF4, FBXL4, ATN1, SOST, FGFR2, NSD1, EEF2, TTC19, ATP10A,
AHDC1, RBP3, OPN1LW, BBS2, RP1, TMEM216, FANCA, CHRNA7, KDM6A, TAT, ASCL1, DPYD, BBS5, SLX4, CACNB4, GABRD, GTF2I, FOXL2, DMPK, WHRN, PHOX2A, TBP, FBN1, HARS1, CTDP1,
SNRNP200, DLG3, VARS2, CHRNB1, NDUFV1, ZFYVE26, TCIRG1, OPA3, ANKRD11, DUSP6, TYROBP, FRMD7, ANO10, SDHA, MT-ATP8, MBD5, CNGA1, MC1R, NPC1, TMEM138, PCYT1A, PDE6G, UBR1, MOCS2, COX15,
ATP6V0A2, ROBO3, CRYAA, IFT172, PORCN, IFT43, MAMLD1, HESX1, PDE6C, KRAS, NT5C2, NDUFA1, BBS10, RLBP1, OPA1, SLC6A19, CAV1, POLR1D, CHST14, MT-CO3, TUBB2B, ALG11, OCRL, OTX2, KCNV2,
CLDN16, CNGB3, EPG5, GDF6, AARS2, TTC8, CNGB1, ATXN2, NPC2, FEZF1, SPG11, DPAGT1, MAN2B1, ARL2BP, TOPORS, VAMP1, TWIST1, GATA3, NDUFAF3, BBS12, ELOVL4, GUCA1B, PRPF3, NDUFS8, MT-TQ,
MRE11, ADA2, KRT71, PIGL, ACSL4, GK, GCDH, ATXN7, HSD17B4, P2RY11, CLIP2, AP1S2, CDHR1, ATP8A2, PEX16, RUBCN, SMARCB1, OFD1, POMT2, CD96, PAX3, ANK1, ATXN10, BCR, PLP1,
PROM1, L1CAM, PEX12, SMC1A, WT1, WDR11, UBE3A, RNF216, FLNA, LRMDA, RFC2, B9D1, GPR179, SPTBN2, LIMK1, EDNRB, PEX5, ERCC4, NPHP4, ARID1B, ALMS1, STXBP1, TMEM67, ATM, SNAP29,
BLOC1S6, JAG1, SAG, RD3, KDM5C, PIK3R5, TYMP, ELP4, SPR, FGF14, TWNK, TREM2, POMGNT1, TINF2, PPP2R2B, RBPJ, NIPBL, MITF, RET, CHRNE, MPC1, PEX14, TUFM, CHD7, RIT1,
PRPF31, FTL, NDP, KCNAB2, FLII, AP4E1, CISD2, ERCC6, HIRA, SLC52A3, ZBTB16, NAGA, LCA5, ABCC8, STUB1, OPN1MW, HDAC9, TSPYL1, RDH12, DKC1, POMT1, ATP13A2, DDOST, MBTPS2, SLC25A4,
DOCK6, UCHL1, ATCAY, FANCF, LYST, LMNB1, GRM1, KRT14, MAPK1, HPS1, DHCR7, PDE6A, BRAF, KIF2A, ALDH5A1, SOS1, CA8, ATP1A3, NDUFS1, CASK, SDCCAG8, ERCC8, TPP1, FGD1, PDHA1,
IGBP1, PEX13, SRD5A3, GNAS, DNM1L, SLC2A1, BRIP1, PEX11B, ROR2, SMARCA4, NDUFAF1, RPGRIP1L, ZNF423, COL2A1, DLAT, SLC2A10, SKI, WNT5A, GBA1, PDE6H, SMARCE1, LRAT, NDUFS4, KIF1C, KCNE5,
DNA2, NR2F1, FGFR1, SALL1, NDUFB3, LRP5, KCNC3, ALX4, IL17RD, RPGR, MASP1, ACOX1, ARVCF, WWOX, EARS2, MVK, WFS1, MPLKIP, ASXL1, PLA2G6, TACR3, SMC3, ARHGAP31, YARS2, TNFSF11,
PRX, ACTA1, WDPCP, TBX1, IFT140, NDUFA11, KMT2D, POLR1C, SCP2, A2ML1, ACADS, MFN2, PCARE, SPG7, NDUFB9, NDUFS2, CLCN7, KLHL7, ATXN8OS, TMEM98, RS1, TRIM37, SYNJ1, CERKL, GAN,
SCN4A, NDUFV2, ARL13B, SELENON, KIZ, SEC23A, MT-TF, ANTXR1, FGF17, TGFB2, EZH2, PIEZO2, COL4A1, NMNAT1, GFM1, B4GALNT1, PRSS12, ASAH1, KIF7, PRPF4

Link: http://compbio.charite.de/hpoweb/showterm?id=HP:0000496
